ITF3756
Homo sapiens, Probes & Drugs

Targets (12):
- CYP3A4 (cytochrome P450 family 3 subfamily A member 4): biochemical pActivity 4.32
- HDAC1 (histone deacetylase 1): cellular pActivity 6.03
- HDAC10 (histone deacetylase 10): cellular pActivity 5.77
- HDAC11 (histone deacetylase 11): biochemical pActivity 5.99
- HDAC2 (histone deacetylase 2): cellular pActivity 5.43
- HDAC3 (histone deacetylase 3): cellular pActivity 6.06
- HDAC4 (histone deacetylase 4): cellular pActivity 5.51
- HDAC5 (histone deacetylase 5): biochemical pActivity 5.69
- HDAC6 (histone deacetylase 6): cellular pActivity 7.77
- HDAC7 (histone deacetylase 7): biochemical pActivity 6.01
- HDAC8 (histone deacetylase 8): biochemical pActivity 6.01
- HDAC9 (histone deacetylase 9): biochemical pActivity 5.84
